Set: GOBP_CALCIUM_DEPENDENT_CELL_CELL_ADHESION
Species: Homo sapiens
Database: MSigDB 2026.2.Hs, GO biological process
Description: calcium-dependent cell-cell adhesion
Exact source: GO:0016339

Members (45):
- ATP2C1 (ATPase secretory pathway Ca2+ transporting 1)
- CDH1 (cadherin 1)
- CDH10 (cadherin 10)
- CDH11 (cadherin 11)
- CDH12 (cadherin 12)
- CDH13 (cadherin 13)
- CDH15 (cadherin 15)
- CDH17 (cadherin 17)
- CDH18 (cadherin 18)
- CDH19 (cadherin 19)
- CDH2 (cadherin 2)
- CDH20 (cadherin 20)
- CDH22 (cadherin 22)
- CDH23 (cadherin related 23)
- CDH24 (cadherin 24)
- CDH26 (cadherin 26)
- CDH3 (cadherin 3)
- CDH4 (cadherin 4)
- CDH5 (cadherin 5)
- CDH6 (cadherin 6)
- CDH7 (cadherin 7)
- CDH8 (cadherin 8)
- CDH9 (cadherin 9)
- CDHR3 (cadherin related family member 3)
- DCHS1 (dachsous cadherin-related 1)
- DSG1 (desmoglein 1)
- FXYD5 (FXYD domain containing ion transport regulator 5)
- NLGN1 (neuroligin 1)
- NRXN1 (neurexin 1)
- PCDH12 (protocadherin 12)
- PCDHB10 (protocadherin beta 10)
- PCDHB11 (protocadherin beta 11)
- PCDHB13 (protocadherin beta 13)
- PCDHB14 (protocadherin beta 14)
- PCDHB16 (protocadherin beta 16)
- PCDHB2 (protocadherin beta 2)
- PCDHB3 (protocadherin beta 3)
- PCDHB4 (protocadherin beta 4)
- PCDHB5 (protocadherin beta 5)
- PCDHB6 (protocadherin beta 6)
- PCDHB9 (protocadherin beta 9)
- PCDHGB4 (protocadherin gamma subfamily B, 4)
- PCDHGC3 (protocadherin gamma subfamily C, 3)
- SELL (selectin L)
- SELP (selectin P)
